Brain - Cortex Male 70-79
Homo sapiens, Enrichr library GTEx Tissues V8 2023

Set type: genes expressed above or below average in a tissue or tissue sample
Resource: https://gtexportal.org/home/

Up-regulated or higher (100):
ADGRA1, ADGRB1, ADGRB2, AGBL4, ALDOC, ANKRD24, APC2, ATCAY, BHLHA9, BRINP2, BRSK1, C2CD4C, CABP1, CAMK1G, CASKIN1, CBLN2, CDIP1, CEND1, CHD5, CIT, CLEC2L, COL26A1, CTNNA2, DAGLA, DNM1,
DPF1, EIF4E1B, ELFN2, FAIM2, FAM107A, FAM163B, FAM81A, FEZF2, FOXG1, FXYD7, GABBR2, GALNT8, GRIN1, HAPLN4, HECW1, HEPACAM, HS3ST4, HTR3B, KCNAB2, KCNB2, KCNH3, KCNJ4, KCNS1, KIF1A, KIF5A,
LCN15, LHX2, LIMK1, LINGO1, LRFN2, LRFN5, LYNX1, MAP1A, MAPK10, MCF2L2, MGAT5B, MPPED1, NAGPA, NCALD, NEFL, NPBWR2, OPRD1, OR2M4, PACSIN1, PDXP, PHF24, PI4KA, PKD2L1, PLEKHM2, PNMA3,
PNMA6A, POU6F2, PRKAR1B, PTPRT, RAB6B, RAPGEF4, RHBDL3, RIMS3, RNF208, RORB, RPH3A, RXFP1, SCG3, SHC3, SLC39A12, SLC6A17, SNCB, SNPH, SOHLH1, STX1A, SYN1, TBR1, TESPA1, UNC5A, ZDHHC22
